optic atrophy 9
Homo sapiens, Alliance of Genome Resources disease annotations

An optic atrophy characterized by early childhood onset of decreased visual acuity and pallor of the optic discs, severely reduced visual acuity, paracentral scotoma, red-green dyschromatopsia, and temporal optic atrophy at the fundus that has material basis in homozygous or compound heterozygous mutation in the ACO2 gene on chromosome 22q13.2.

Identifier: DOID:0111442
Synonyms: OPA9
Parent terms: is a autosomal recessive disease; is a Hereditary Optic Atrophies
Evidence codes: IAGP association of genotype and phenotype; IEA electronic annotation

Associated genes (1):
- ACO2 (aconitase 2): implicated via orthology, IEA based on ACO1 (Sce) | implicated, IAGP
